Gene list: MAP2K1
Organism: Homo sapiens
Source: Harmonizome dataset KEA Substrates of Kinases
Set type: kinase
Association: substrate-kinase associations from low-throughput or high-throughput phosphoproteomics data
Measurement: association by data aggregation
mitogen-activated protein kinase kinase 1. The protein encoded by this gene is a member of the dual specificity protein kinase family, which acts as a mitogen-activated protein (MAP) kinase kinase. MAP kinases, also known as extracellular signal-regulated kinases (ERKs), act as an integration point for multiple biochemical signals. This protein kinase lies upstream of MAP kinases and stimulates the enzymatic activity of MAP kinases upon wide variety of extra- and intracellular signals. As an essential component of MAP kinase signal transduction pathway, this kinase is involved in many cellular processes such as proliferation, differentiation, transcription regulation and development. [provided by RefSeq, Jul 2008] (NCBI Entrez Gene Database, 5604)
Link: http://www.ncbi.nlm.nih.gov/gene/5604

Genes (26):
PLCB1, MYOD1, KRT8, DUSP1, RAF1, MAP2K1, MAPK1, SPIB, SMAD2, PARVA, MAPK14, RPS6KA4, UBTF, PAK1, HSPB8, PRKCI, TAL1, BIRC6, CFLAR, GSK3B, MAPK3, ARAF, CTTN, PRKCZ, CASP9,
LAMTOR3
